positive regulation of peptidyl-threonine phosphorylation (GO:0010800)
Rattus norvegicus, miEAA, GO Annotations indirect mature

microRNAs (4):
rno-miR-195-5p, rno-miR-34a-5p, rno-miR-30b-5p, rno-miR-290
